alpha-1,6-mannosyltransferase activity (GO:0000009)
Saccharomyces cerevisiae, YeastEnrichr library GO Molecular Function 2018

Set type: genes annotated to a Gene Ontology molecular function

Genes (9):
ALG12, ALG2, ANP1, HOC1, MNN10, MNN11, MNN9, OCH1, VAN1
